# MP_ABNORMAL_URINE_PROTEIN_LEVEL

Organism: Mus musculus
Source: MSigDB 2026.2.Mm, Mammalian Phenotype Ontology

anomaly in the amount of protein in the urine

Members (169):
Abcc2 Ace Actn4 Adck5 Adipoq Agpat1 Agt Alms1 Ampd2 Ano1 Apela Ar Arfip2 Arhgdia Asb4 B4galt1 Bbs10 Bloc1s5 Bsg C1galt1 C3 Ccdc198 Ccdc78 Ccni Ccr1
Ccr2 Cd151 Cd1d1 Cd2ap Cd55 Cd59a Cd59b Cdkn1a Cdkn1c Cfh Clcn5 Clic5 Clmp Col4a1 Col4a3 Col4a4 Col4a5 Comt Corin Coro2b Crim1 Cxcr3 Cyp11b1 Cyp19a1 Cyp2c23
Ddr1 Emcn Ercc1 Ermp1 Esr1 F2r Fas Fasl Fcgr2b Fermt1 Fgl2 Gadd45a Galnt11 Gas6 Gata5 Gipc1 Glis2 Gne Gprc5a Gprc6a Gramd1c Grm1 Gstk1 Gt(ROSA)26Sor H2-Ab1
Hprt1 Hps4 Hpse2 Hpx Hsd17b11 Htr3a Ido1 Ifng Ikzf3 Ins2 Itsn2 Kctd1 Kirrel1 Kit Klk14 Lama5 Lamb2 Lat Lcat Lcn2 Lep Lepr Lgmn Lhcgr Lrp2
Lrrk2 Lyn Mafb Magi2 Man2a1 Mark2 Mas1 Mgat2 Mir192 Mir204 Mocs2 Mpv17 Mta2 Myh9 Myo1e Myo9a Ncf2 Nek7 Nfe2l2 Nos3 Nphs1 Nphs2 P4htm Pde8b Pdgfb
Pdss2 Pik3c2a Poc1a Prkaca Prkag2 Prkdc Ptprc Pygm Rassf5 Rhpn1 Rrm2b Rtn3 Scamp5 Scarb2 Scarf1 Scgb1a1 Scube3 Sdccag8 Serpine1 Sirt1 Slc4a5 Smarcal1 Stat3 Stat5b Stk36
Stk39 Syce1 Syk Tgfb2 Tnfaip2 Tnfrsf13b Tnip1 Tns2 Tpcn1 Trim21 Trpv1 Umod Vezt Vsig4 Was Whamm Wt1 Wtip Xpnpep1

Exact source: MP:0006315
